Gene set: clic2
Organism: Homo sapiens
Source: Harmonizome dataset GeneRIF Biological Term Annotations
Set type: biological term
Association: gene-biological term associations from literature-supported statements describing functions of genes
Measurement: association by literature curation
chloride intracellular channel 2. This gene encodes a chloride intracellular channel protein. Chloride channels are a diverse group of proteins that regulate fundamental cellular processes including stabilization of cell membrane potential, transepithelial transport, maintenance of intracellular pH, and regulation of cell volume. This protein may play a role in inhibiting the function of ryanodine receptor 2. A mutation in this gene is the cause of X-linked mental retardation-32. [provided by RefSeq, Aug 2013] (NCBI Entrez Gene Database, 1193)

Genes (2):
- CLIC2 (CLIC family member 2)
- RYR2 (ryanodine receptor 2)
